microRNA set: GO0005892 acetylcholine gated channel complex
Species: Mus musculus
Database: miEAA, miRWalk GO mature

microRNAs (3):
mmu-miR-7b-5p, mmu-miR-17-5p, mmu-miR-324-3p
